Organism: Homo sapiens
Source: miEAA, NPInter mature

microRNAs (63):
hsa-miR-1-3p, hsa-miR-339-3p, hsa-miR-203a-3p, hsa-miR-146b-3p, hsa-miR-18a-3p, hsa-miR-142-3p, hsa-miR-573, hsa-miR-206, hsa-miR-301b-3p, hsa-miR-520g-3p, hsa-miR-30a-3p, hsa-miR-4306, hsa-miR-518a-3p, hsa-miR-508-3p, hsa-miR-520h, hsa-miR-450b-3p, hsa-miR-22-3p, hsa-miR-30b-3p, hsa-miR-30c-1-3p, hsa-miR-4269, hsa-miR-3121-3p, hsa-miR-33a-3p, hsa-miR-548d-3p, hsa-miR-1290, hsa-miR-1827,
hsa-miR-1304-5p, hsa-miR-19a-3p, hsa-miR-765, hsa-miR-146a-3p, hsa-miR-126-3p, hsa-miR-4307, hsa-miR-527, hsa-miR-613, hsa-miR-649, hsa-miR-4295, hsa-miR-130a-3p, hsa-miR-653-5p, hsa-miR-4278, hsa-miR-301a-3p, hsa-miR-561-3p, hsa-miR-30e-3p, hsa-miR-890, hsa-miR-185-3p, hsa-miR-190a-5p, hsa-miR-130b-3p, hsa-miR-769-3p, hsa-miR-497-3p, hsa-miR-3163, hsa-miR-409-3p, hsa-miR-454-3p,
hsa-miR-488-3p, hsa-miR-509-3p, hsa-miR-874-3p, hsa-miR-340-3p, hsa-miR-3123, hsa-miR-410-3p, hsa-miR-379-3p, hsa-miR-30d-3p, hsa-miR-498-5p, hsa-miR-2861, hsa-miR-495-3p, hsa-miR-455-3p, hsa-miR-19b-1-5p

microRNA set: SOCS3
